CLUH
Homo sapiens, miEAA, NPInter mature

microRNAs (3):
- hsa-miR-135b-5p
- hsa-miR-613
- hsa-miR-744-3p
